Set: Vaccinia virus Ankara membrane protein, ass. with IV/IMV and core
Species: Homo sapiens
Database: Enrichr library Virus-Host PPI P-HIPSTer 2020
Set type: human proteins that interact, or are predicted to interact, with a virus or viral protein
Resource: http://phipster.org/

Genes (9):
- PTK2 (protein tyrosine kinase 2)
- PTK2B (protein tyrosine kinase 2 beta)
- SFN (stratifin)
- YWHAB (tyrosine 3-monooxygenase/tryptophan 5-monooxygenase activation protein beta)
- YWHAE (tyrosine 3-monooxygenase/tryptophan 5-monooxygenase activation protein epsilon)
- YWHAG (tyrosine 3-monooxygenase/tryptophan 5-monooxygenase activation protein gamma)
- YWHAH (tyrosine 3-monooxygenase/tryptophan 5-monooxygenase activation protein eta)
- YWHAQ (tyrosine 3-monooxygenase/tryptophan 5-monooxygenase activation protein theta)
- YWHAZ (tyrosine 3-monooxygenase/tryptophan 5-monooxygenase activation protein zeta)
